Set: duodenum
Species: Homo sapiens
Database: Harmonizome dataset GeneRIF Biological Term Annotations
Description: The first part of the small intestine extending from the pylorus to the jejunum. (BRENDA Tissue and Enzyme Source Ontology, BTO_0000365)
Set type: biological term
Association: gene-biological term associations from literature-supported statements describing functions of genes
Measurement: association by literature curation

Genes (32):
- NOS2 (nitric oxide synthase 2)
- SLC6A4 (solute carrier family 6 member 4)
- CXCL8 (C-X-C motif chemokine ligand 8)
- PASK (PAS domain containing serine/threonine kinase)
- GHRL (ghrelin and obestatin prepropeptide)
- CLDN2 (claudin 2)
- ABCC2 (ATP binding cassette subfamily C member 2)
- HTR3A (5-hydroxytryptamine receptor 3A)
- TMPRSS15 (transmembrane serine protease 15)
- PCSK9 (proprotein convertase subtilisin/kexin type 9)
- GSTA1 (glutathione S-transferase alpha 1)
- IL6 (interleukin 6)
- GNAS (GNAS complex locus)
- HES1 (hes family bHLH transcription factor 1)
- KRAS (KRas proto-oncogene, GTPase)
- CA7 (carbonic anhydrase 7)
- IFNG (interferon gamma)
- SLC28A2 (solute carrier family 28 member 2)
- SLC46A1 (solute carrier family 46 member 1)
- SSTR2 (somatostatin receptor 2)
- GSTA2 (glutathione S-transferase alpha 2)
- SOAT2 (sterol O-acyltransferase 2)
- TPH1 (tryptophan hydroxylase 1)
- TRPV6 (transient receptor potential cation channel subfamily V member 6)
- HTR4 (5-hydroxytryptamine receptor 4)
- SOAT1 (sterol O-acyltransferase 1)
- IL17A (interleukin 17A)
- NFKB1 (nuclear factor kappa B subunit 1)
- CTRC (chymotrypsin C)
- NPC1L1 (NPC1 like intracellular cholesterol transporter 1)
- HAMP (hepcidin antimicrobial peptide)
- S100B (S100 calcium binding protein B)
